G46687AB
Homo sapiens, Enrichr library GlyGen Glycosylated Proteins 2022

Set type: proteins carrying a glycan
Resource: https://www.glygen.org/

Genes (62):
LTF, PIGR, SIGLEC7, IL2, EPO, MUC5B, AGT, CTSC, LAMP2, TIMP1, MFAP4, SIGLEC8, MMP9, BACE1, IFNG, LAMP1, AZGP1, POSTN, FN1, LTBP2, F8, TNFRSF11B, THBS1, IFI30, RPN1,
FBN1, VWF, CLN5, LAMC1, HPX, COL14A1, CSN1S1, CRTAP, CD59, SEL1L, SIGLEC5, CD4, HSPG2, MAPK9, SERPINH1, DCN, JCHAIN, TNC, COL12A1, FBLN2, CELA3B, CLU, SERPINA6, KLK3, ITIH4,
MXRA5, HYOU1, NID2, UMOD, ASPN, EGFR, FBLN5, PRNP, CEL, BGN, ACP3, AFP
